Transcription factor: NEUROD4 (neuronal differentiation 4)
Species: Homo sapiens
Database: ChEA3 tissue library, heart
Content: genes co-expressed with the factor in samples of this tissue

Co-expressed genes (300):
FAM231C, RP4-738P15.4, OR52Q1P, RP11-96J19.1, PRELID3BP1, EEF1A1P40, RP11-320N7.1, CNN2P7, OR2L8, RP11-521D12.4, MTND5P41, GRPEL2P3, OR2L6P, RP1-137F1.3, FAM90A7, RP3-435K13.1, AC138517.5, HMGN2P10, AC007559.1, RP11-146F11.2, CTB-50L17.2, CTD-2298J14.1, GS1-115M3.4, RP11-137D19.1, RP11-846F4.11,
CYCSP12, AC109638.1, LYPLA2P3, IQCF4P, RP3-422G23.3, OR5B2, AC000111.5, RFKP1, RP1-138A5.2, RP11-192I24.1, RP3-384D21.2, RP1-52J10.9, MTND4P1, TRBV25OR9-2, TRBV4-2, OR7E4P, AP000889.2, MARK2P14, CCNQP3, RP11-169K19.1, AKAP8P1, CTD-2267D19.7, RP11-401G5.1, HNRNPRP2, RAB9BP1,
IGKV2D-36, RP11-492L8.1, USP12PY, CTD-2272G21.1, RP11-39H3.1, OR10U1P, RP1-249C1.1, CTD-2151A2.2, IFNWP15, CTB-88F18.4, GCNT1P2, RP11-278I4.1, GS1-214D18.3, SLC66A2P1, RP3-495O10.1, RP11-2G1.3, RP11-702F3.2, RP4-539M6.18, RPL12P45, FTLP17, CTD-2593A12.3, SIGLEC20P, AC073135.2, RP3-388N15.2, OR7E8P,
VN1R79P, RP4-753D5.3, RP11-191H23.1, RP11-402P6.6, BRD7P6, ILF2P2, FRG2FP, RP11-108F14.1, RP11-388E23.4, RP11-617O8.1, RP5-1014O16.1, RP5-937E21.1, RP11-244K5.7, XXBAC-BPG16N22.5, RP11-710E1.1, AP000648.6, LL0XNC01-105G4.3, RP11-688D15.2, OR14A16, KRTAP10-1, RP11-659P15.2, RP11-158O16.1, AC012306.2, DYNLL1P6, TRAJ31,
EIF1P2, PGAM4P2, RP11-560L11.1, RP11-169I9.2, NMNAT1P4, TCHHL1, AC114755.5, RP11-810K23.7, MTND5P40, OR5AC4P, OR6C7P, RP11-457P14.6, MED28P2, VTA1P2, BRD9P1, CTC-461H2.3, KRTAP4-4, OR5M5P, RP11-135M8__A.1, LL22NC03-30E12.13, CTB-10G5.1, RP11-286H14.2, RP11-683L23.6, ZNF646P1, RP11-11L12.2,
OR5BQ1P, TRBV6-9, AC103563.7, RP11-2L13.1, AC079809.2, AL133475.1, TXNL1P1, RP11-267C16.2, OR11H5P, RP11-813B8.2, OR4A21P, OR4F14P, OR4E2, RP11-18O11.2, OR1M1, RP11-472F19.1, RP11-505K1.1, KRT127P, SNRPGP20, KRTAP13-1, AC062016.3, HSPA8P17, RP11-109E12.4, AC023347.2, IGKV2OR22-3,
TRBJ2-5, MTND5P5, NAP1L4P2, AC006160.8, CTC-457E21.7, ELK1P1, FTLP16, MRPL42P3, OR9G1, RP11-213N20.1, RP11-229C3.4, RP11-424E7.5, RP11-507A3.1, RP11-66B24.3, RP11-78E6.1, SLC25A15P2, MTND1P26, SUMO2P4, PRNT, NTF6G, AB019438.66, ABC12-47043100G14.2, ABC8-43014700C16.1, ABC9-43961700F1.1, ABHD17AP7,
AC004386.3, AC005040.3, AC005042.1, AC005176.3, AC005626.3, AC005794.1, AC006070.12, AC006133.3, AC006335.10, AC006445.1, AC006499.9, AC007064.29, AC007136.1, AC007322.3, AC007322.5, AC007967.2, AC008622.1, AC008641.1, AC008746.10, AC008984.5, AC008984.6, AC009121.1, AC009237.13, LINC03052, AC009237.6,
AC009480.4, AC009491.1, AC009518.3, AC009892.2, AC009969.1, AC010086.5, AC010141.1, AC010141.6, AC010141.8, AC010154.2, AC010518.2, AC010518.3, AC011380.1, AC012363.1, AC015818.6, AC016734.1, AC018902.1, AC019185.3, AC022210.1, AC023274.4, AC026449.1, AC037482.2, AC055866.1, AC063956.1, AC063956.2,
AC069499.1, AC073130.2, AC078974.2, AC079150.2, AC083939.1, AC087651.1, AC090955.5, AC091304.1, AC092580.2, AC092628.3, AC096649.1, AC097463.1, AC097463.2, AC098784.1, AC103563.5, AC104581.1, AC105009.1, AC106883.1, AC107399.1, AC113618.2, AC114755.2, AC114973.1, AC133104.2, AC134915.1, AC135999.2,
AC136352.1, AC136616.3, AC137675.1, AC151960.1, ADAM20P2, ADAM20P3, AE000660.21, AF196972.10, AF213884.1, AGPAT5P1, AL031601.4, AL049872.1, AL135842.1, AL138751.1, AL158839.1, AL162426.1, AL356135.1, AP000350.7, AP000350.8, AP000362.1, AP000457.2, AP000648.3, AP000705.6, AP000859.4, AP000860.2,
AP000949.1, AP001506.1, AP001888.1, AP006288.1, ARAFP2, ARL2BPP10, ATP5F1EP1, AZU1P1, B4GALNT2P1, BECN1P2, BMP6P1, BPY2, BPY2B, BPY2C, BRK1P2, BTBD7P2, BTG4P1, C2orf69P3, C2orf69P4, CCND3P2, CDY11P, CDY12P, CDY13P, CDY15P, CDY17P
